# regulation of NMDA receptor activity

Organism: Macaca mulatta
Source: Gene Ontology annotations
Aspect: biological process
Evidence codes: ISS sequence or structural similarity

Any process that modulates the frequency, rate or extent of N-methyl-D-aspartate selective glutamate receptor activity.

Genes annotated directly (1):
- OPRM1 (opioid receptor mu 1): involved in, ISS

Identifier: GO:2000310
Synonyms: regulation of N-methyl-D-aspartate selective glutamate receptor activity
Parent terms: is a regulation of transmembrane transporter activity; is a regulation of neurotransmitter receptor activity
